iron import into the mitochondrion
Xenopus tropicalis, Gene Ontology annotations

The process in which iron is transported from the cytosol into the mitochondrial matrix.

Identifier: GO:0048250
Synonyms: mitochondrial iron cation transmembrane transport; mitochondrial iron transport
Parent terms: is a iron ion transmembrane transport
Aspect: biological process
Evidence codes: IBA biological aspect of ancestor; IEA electronic annotation

Genes annotated directly (2):
- slc25a28 (solute carrier family 25 member 28): involved in, IBA
- slc25a37 (solute carrier family 25 (mitochondrial iron transporter), member 37): acts upstream of or within, IEA | involved in, IBA
